Organism: Homo sapiens
Source: Rat Genome Database disease ontology annotations
Evidence codes: EXP inferred from experiment; IAGP association of genotype and phenotype; ISS sequence or structural similarity

Genes annotated directly (1):
- BBS4: EXP from CTD; IAGP from ClinVar; IAGP from OMIM; 11 more

Disease: Bardet-Biedl syndrome 4
A Bardet-Biedl syndrome that has material basis in homozygous mutation in the BBS4 gene on chromosome 15q24.
Identifier: DOID:0110126
Synonyms: BBS4; BBS4-related condition
Parent terms: is a Bardet-Biedl syndrome
